# negative regulation of barbed-end actin filament capping

Organism: Canis lupus familiaris
Source: Gene Ontology annotations
Aspect: biological process
Evidence codes: IBA biological aspect of ancestor; IEA electronic annotation

Any process that stops, prevents or reduces the frequency, rate or extent of barbed-end actin filament capping.

Genes annotated directly (2):
- CARMIL1 (capping protein regulator and myosin 1 linker 1): involved in, IEA
- CRACD (capping protein inhibiting regulator of actin dynamics): involved in, IBA; IEA

Identifier: GO:2000813
Synonyms: negative regulation of barbed-end actin capping activity; negative regulation of barbed-end F-actin capping activity; negative regulation of plus-end actin filament capping activity; negative regulation of plus-end F-actin capping activity
Parent terms: is a positive regulation of actin filament depolymerization; is a positive regulation of actin filament polymerization; is a negative regulation of cellular component organization; is a regulation of barbed-end actin filament capping
Regulates: negatively regulates barbed-end actin filament capping
